# KHS1

Organism: Homo sapiens
Source: Harmonizome dataset Kinase Library Serine Threonine Kinome Atlas
Set type: kinase
Association: substrate-kinase associations from high-thorughput phosphoproteomics data
Measurement: protein phosphorylation by PSPA

mitogen-activated protein kinase kinase kinase kinase 5. This gene encodes a member of the serine/threonine protein kinase family, that is highly similar to yeast SPS1/STE20 kinase. Yeast SPS1/STE20 functions near the beginning of the MAP kinase signal cascades that is essential for yeast pheromone response. This kinase was shown to activate Jun kinase in mammalian cells, which suggested a role in stress response. Two alternatively spliced transcript variants encoding the same protein have been described for this gene. [provided by RefSeq, Jul 2008] (NCBI Entrez Gene Database, 11183)

Genes (100):
TRPV6, C1orf116, EPS8L2, EGFR, RACGAP1, FMNL2, BCAR3, ABCC4, KHDRBS1, SRSF2, ERBB2, KIAA1671, TMEM245, TNNI3, CCDC85C, GRIA1, MSN, LRCH2, VDR, MTSS2, MAP7D1, C11orf52, PKP3, PKP1, SHC1,
RDX, AMOT, FRMD4B, AATF, MYH2, MYH1, DIP2C, PARVB, PARVA, PI4KA, USP6, ZNF687, MSH6, RING1, MSX2, PRKCD, ILK, PLEKHA5, MYH13, NHSL1, MTSS1, WIPF2, SOCS6, ARHGAP17, GIPC1,
FHOD1, NCKAP5L, ITGB4, RICTOR, INF2, NFKB2, DSP, AFAP1L1, BAIAP2L1, DVL3, EVA1B, SCN1A, CYTH2, CHP1, SYT6, GSDME, ADAM10, PPP1R13L, ABI2, ABI1, ADCY2, RASA1, EZR, SLK, STK10,
MAP3K11, BRAF, TNS2, KIF14, UBASH3B, FTSJ1, MYL9, STK38, RAPH1, RASSF8, ZFYVE26, TTF1, CASR, CGN, NUP93, RAB40C, TAMALIN, NHERF1, HSPB8, PRR5L, USP32, JUP, CTNND1, LIMK2, TACC2
